Gene list: RH41
Species: Homo sapiens
Database: Harmonizome dataset CCLE Cell Line Gene CNV Profiles
Description: cell line derived from soft_tissue (Cancer Cell Line Encyclopedia)
Set type: cell line
Association: gene-cell line associations by copy number variation of gene across cell lines
Measurement: copy number variation by microarray

High copy number (244):
PXDN, MYT1L, CCDC40, MIR4268, TMEM198, MIR128-1, ZRANB3, LOC100507600, MCM6, LCT, UBXN4, SLC4A3, OBSL1, STK11IP, INHA, AFG1L, CXCR4, LOC100129917, SLC25A33, DARS1, EPHA4, ZNF890P, R3HDM1, CD200R1L, CD200R1,
SLC35A5, ATG3, TPO, CCDC80, ROCK1P1, CPLX1, GRIP1, CFAP299, MIR3131, LINC00608, IHH, LOC100129175, CRYBA2, MIR375, CFAP65, FEV, POU1F1, CHMP2B, MIR4795, NHEJ1, SLC23A3, CADM2-AS2, ICA1L, VGLL3, MYT1L-AS1,
STAG1, PCCB, IL20RB, SLC35G2, NCK1, MIR5688, PAX3, SPAG16, CAPS2, MSL2, MIR5702, KCNC2, SNTG2, ATXN7L3B, DLG5-AS1, DLG5, EPHB1, LOC646736, RHBDD1, LOC100507377, RXYLT1, KICS2, ZNF654, C3orf38, PPP2R3A,
IRS1, EIPR1, HTR1F, CGGBP1, SUSD1, STK10, MIR4668, LOC392196, ZNF705D, SEMA6D, C12orf56, SHOC1, KIF1B, UGCG, DYRK2, HELB, IRAK3, XPOT, CADM2, RBFOX3, SRGAP1, IGSF9B, USP17L7, USP17L2, FAM66D,
IFNG, LINC02389, IL22, IL16, LOC100133267, DEFB130A, IL26, CAND1, LLPH, TMBIM4, LEMD3, TBK1, MIR548C, MIR548Z, MIR4514, MESD, TLNRD1, CFAP161, TBC1D30, SAXO6, ARNT2, RAP1B, SNORA70G, ABHD17C, MIR549A,
TSPAN8, GNS, CEP170, MSRB3, LOC100507250, RASSF3, RABGAP1L, CEMIP, RPSAP52, WIF1, MIR1279, CPSF6, LYZ, YEATS4, PTPRB, PTPRR, KCNMB4, NUP107, HMGA2, MIR4790, SETMAR, ARL8B, EDEM1, CNOT2, FAM238C,
BEST3, CCT2, LRRC10, MIR3913-1, MIR3913-2, FRS2, LINC00965, BHLHE40-AS1, SLC35E3, BHLHE40, EGOT, LINC00312, BRK1, HIP1, SUMF1, RAB3IP, TRHDE-AS1, RAD18, SOX14, SSUH2, CAV3, OXTR, A4GNT, LHFPL4, FOXL2NB,
FOXL2, FANCD2OS, LOC401052, CIDECP1, FANCD2, NME9, PRR23B, PRR23C, PRR23A, EMC3, ITPR1, CLDN18, DBR1, ARMC8, POLR3A, RPS24, DZIP1L, MRAS, SRGAP3, BPESC1, VHL, PRRT3, PRRT3-AS1, CRELD1, MIRLET7I,
LINC01465, MON2, LRRN1, GRM7, CAMK1, OGG1, BRPF1, TADA3, ARPC4, THUMPD3-AS1, THUMPD3, SETD5, MDM2, CPM, AVPR1A, TRNT1, CRBN, IL5RA, ESYT3, FAIM, CEP70, MTMR14, CIDEC, JAGN1, IL17RE,
IL17RC, CPNE9, ZNF217, TTLL3, RPUSD3, ARPC4-TTLL3, LMCD1-AS1, PIK3CB, TRHDE, IRAK2, LINC00470, USP14, THOC1, COL6A1, PIK3R3, ADCYAP1, PPM1H, LMCD1, KCNMA1

Low copy number (663):
MTRF1 ANKS1A ZAP70 ACACA RHOU BOC GPC5-AS1 MIR505 CXorf66 MSN DIP2C YME1L1 ZBTB20 GRHL2 MCF2 ZMYND11 TMEM63C CELF2 POMZP3 LOC100133091 SRPRB C3orf36 LHFPL6 ACKR4 UBA5
NPHP3 RUVBL1 LOC653712 RAB7A ACAD9 RPN1 LINC01565 SEC61A1 TPRA1 MCM2 KRAS CDV3 BFSP2 TF RYK AMOTL2 ANAPC13 MIR4788 KY CEP63 ATP11C TRH ASTE1 TMCC1-DT DNAJC13
CFAP92 GATA2 LOC90246 DNAJB8-AS1 DNAJB8 ABTB1 PODXL2 KBTBD12 GP9 RAB43 CNBP ISY1 ISY1-RAB43 SNAR-C3 SNAR-C4 PIK3R4 COL6A4P2 TMCC1 ACP3 NUP210P1 TXNRD3 RHO H1-8 EFCC1 HMCES
COPG1 SLCO2A1 ATXN1 MBD4 SNORA7B IFT122 MIR5704 SHLD2 TYW3 COL6A6 SNORA58 NPHP3-AS1 MIR548I1 C3orf22 CHST13 KLF15 H1-10-AS1 H1-10 TOPBP1 NUDT16 NUDT16L2P LOC339874 ATP2C1 MRPL3 MUC13
PLXNA1 UROC1 ZXDC CFAP100 ALDH1L1-AS1 RPL32P3 PLXND1 KCNQ5 CAMK2D FAM86JP ROPN1B MIR5092 SNX4 ALG1L1P HEG1 OSBPL11 EFCAB12 CHCHD6 ALDH1L1-AS2 SLC41A3 MGLL ALG10 MIR5002 ALG10B ABCD2
REDIC1 UMPS ZNF148 EEFSEC CCDC14 ROPN1 FGF19 ALDH1L1 SSH3 LTO1 CCND1 ANKRD13D TOP6BL RCE1 LRFN4 B3GNT1 RIN1 BRMS1 RAD9A PPP1CA TBC1D10C SLC29A2 CRYZ CLCF1 CD248
KIF21A DOC2GP NUDT8 NDUFV1 ACY3 GSTP1 TBX10 ITGB5 SLC12A8 ACAD11 NPHP3-ACAD11 CABP4 PTPRCAP GPR152 TMEM134 CDK2AP2 CORO1B RPS6KB2 CARNS1 CABP2 ALDH3B2 MYLK-AS1 MYEOV C11orf86 FKBP9
PC ACTN3 RBM14 CCDC87 CCS ZDHHC24 GAL3ST3 EIF1AD BANF1 SF3B2 CST6 CATSPER1 RBM14-RBM4 RBM4 RBM4B SPTBN2 KDM2A GRK2 FGF4 YIF1A CNIH2 TMEM151A PACS1 RAB1B KLC2
BBS1 NPAS4 RYR3 POLD4 SART1 AIP PITPNM1 HSPBAP1 SLC49A4 LOC100129550 CD86 GOLGB1 IQCB1 RHOD TSGA10IP KAT5 RNASEH2C PELI3 MRPL11 AP5B1 TEX55 FGF3 DPP3 HLA-DRB1 STRADB
TRAK2 PARP14 DTX3L PARP15 MIR198 LRRC58 ILDR1 HGD NDUFB4 RABL3 SLC15A2 STXBP5L EAF2 GAP43 SYT12 NR1I2 MYLK CFAP91 COX17 UPK1B B4GALT4 CTSF C11orf68 DRAP1 SNX32
SNAR-A1 SNAR-C2 SNAR-A12 SNAR-C5 SNAR-A13 SNAR-C1 SNAR-A2 FIBP CTSW CCDC85B FOSL1 TMEM151B HSP90AB1 SLC29A1 NFKBIE MIR4647 SLC35B2 GPR156 MRGPRF WDR5B FAM162A KPNA1 MIX23 CSTA DRD3
ZNF80 QTRT2 CASR MIR4796 ARGFX POPDC2 MIR4642 SPATS1 PLA1A HCLS1 RAB6B CFAP44-AS1 MUS81 KCNK7 CPNE8 DRC5 PDIA5 MRPL14 TMEM63B MRGPRD CAPN11 FBXO9 IGSF11-AS1 GSK3B PEF1
TPCN2 C11orf24 GSTA3 STAG2 LOC100130987 FLACC1 MIR568 PARP9 TIGIT ADCY5 MIR548K FADD CDC5L TIMMDC1 ADPRH TMEM39A POGLUT1 CD80 SPICE1 MIR4446 USF3 NAA50 CFL1 AARS2 PPFIA1
GCM1 CILK1 GSTA4 SIDT1 CTTN KIFC1 ZBTB9 IGHMBP2 GSTA5 CRISP2 PGK2 CRISP3 GTPBP8 NEK11 RMP64 ZBTB22 PFDN6 RGL2 DAXX TAPBP RHAG C6orf141 GLYATL3 CSMD2 FSTL1
POLQ LINC03040 RPS16P5 SCYL1 MIR5685 ZNRD2-DT FAM89B EHBP1L1 ZNRD2 IL17F ZDHHC23 TMEM108 MIR133B IL17A MIR206 CCDC191 LINC01016 MLN LEMD2 CFAP44 ATP6V1A MIR4690 SIPA1 RELA MIR4489
MAP3K11 RPS18 WDR46 B3GALT4 MRPS10 GUCA1B FLOT1 IER3 TUBB MDC1 ELOVL5 PAQR8 EFHC1 LOC730101 UQCC2 MCM3 GSTA7P ANO1 ALDH3B1 NDUFS8 MIR4691 CUTA MIR5004 PHF1 BAK1
LINC00336 GGNBP1 MRPL21 MMUT CENPQ CRISP1 KLHL31 ATAT1 C6orf136 DHX16 PPP1R18 NRM ZBTB20-AS1 LTBP3 ENPP5 ENPP4 MALAT1 MIR612 DEFB114 DEFB133 DEFB110 DEFB113 DEFB112 GTF2E1 PCNX3
OVOL1 EFEMP2 COL11A2 RXRB HLA-DPA1 SLC39A7 MIR219A1 HSD17B8 HCG25 RING1 VPS52 TOMM6 PRICKLE4 FRS3 PGC GUCA1A SLC25A27 TDRD6 PLA2G7 ANKRD66 MIR4641 TFEB CDC42EP2 ITPR3 TFAP2D
MRPS18A RSPH9 GTPBP2 MAD2L1BP VEGFA IGSF11 TCIRG1 POLA2 SYNGAP1 KMT5B NEAT1 HLA-DMB FKBPL ATF6B LRRC1 SFTA2 MIR4640 GTF2H4 VARS2 DDR1 MUC21 GAL TESMIN ARHGAP31 MAJIN
GPHA2 ADGRF5 ATP6V0CP3 TBCC ARL2-SNX15 SAC3D1 NAALADL1 SNX15 BICRAL PEX39 RPL7L1 BATF2 ARL2 TM7SF2 ZNHIT2 CDCA5 ZFPL1 VPS51 HLA-DOA BRD2 NCR2 TREM1 TREML5P TREML4 TREML3P
TREM2 TREML1 TSPO2 APOBEC2 OARD1 BYSL MED20 FOXP4 TRAM2 HLA-DQA2 TFAP2B POLH XPO5 YIPF3 POLR1C LRRC73 DLK2 TJAP1 MIR3134 CHKA SLC22A7 CRIP3 ZNF318 TTBK1 DNPH1
TAF8 MEP1A HLA-DMA LRP5 GNL1 HLA-E SCGB1A1 HLA-C HCG27 POU5F1 TCF19 MUC22 C6orf15 CDSN MUCL3 LINC01512 MIR586 FRMD8 PPP2R5B ADGRF1 PRPH2 UBR2 SYVN1 FAU MRPL49
CATSPERH OPN5 ADGRF2P ADGRF4 CDC42BPG SLC22A20P UNC5CL NFYA PSORS1C2 USP49 CYP39A1 TRERF1 AHNAK MRPS18B PRR3 MIR877 ABCF1 PPP1R10 EHD1 PTK7 SRF CUL9 UNC93B1 HACD2 TMEM14A
FAM86C1P KLC4 KLHDC3 MEA1 GNMT PPP2R5D PTCRA MRPL2 PEX6 CUL7 CNPY3 RRP36 PSMB8 PSMB8-AS1 TAP2 CLPSL2 SCGB2A1 SCGB1D2 SCGB1D1 SEC22A PSORS1C1 TDRG1 RUNX2 FTH1 TREML2
FANCE RPL10A ZNF76 DEF6 SLC25A45 FEN1 TMEM258 MIR611 TIGD3 AIF1 CYP21A1P CYP21A2 TNXA C6orf132 HLA-DRA PLAAT5 TSBP1 HLA-DRB5 ASRGL1 DPF2 SNORD29 SNORD28 SNORD27 SNORD26 SNORD22
SNORD31 SNHG1 SLC3A2 SNORD30 SNORD25 ZBTB3 POLR2G TTC9C TMEM179B TAF6L TMEM223 HNRNPUL2 HNRNPUL2-BSCL2 SHANK2-AS1 ABCC10 MCCD1 TNFRSF21 SLC22A9 SLC22A10 RPP21 HLA-L PPP6R3 TINAG ARMC12 MIR5690
SNORD84 GANAB INTS5 PSORS1C3 B3GAT3 UQCC3 CSKMT SNORA57 C11ORF48 UBXN1 ROM1 TUT1 EEF1G
